# HCC1359

Organism: Homo sapiens
Source: Harmonizome dataset Klijn et al., Nat. Biotechnol., 2015 Cell Line Gene Expression Profiles
Set type: cell line
Association: gene-cell line associations by differential expression of gene across cell lines
Measurement: gene expression by RNA-seq

High expression (517):
LOC100288181, LY6K, DYNC1H1, PPP4R4, CFAP251, ANPEP, WDR20, TUBB6, SLC20A1, CKAP2L, FZD2, KCNC4, ERCC2, JRK, HDLBP, CDC20, KLC3, TRIP10, ASB1, PGBD3, ERCC6, DTYMK, DRAP1, SNAPC1, CSTB,
MAEA, NUP85, YES1, C11orf68, NAT9, NBPF12, GJC1, TEX56P, CDC25B, MARK3, CDCP1, SOD2, ECI2, C6orf52, STK25, AOX1, NBPF1, SMG9, PCNX4, THAP4, CDC34, TRAF3, IRAK2, DYRK3, GADD45A,
LZTR1, HERC4, NT5C, MARCHF3, CCDC15, ATG7, SMARCAL1, WNT5B, CDK17, KNSTRN, SPAG9, SIM2, MAP3K20-AS1, NRDE2, CEP170, PRR11, EBNA1BP2, ASMTL, ANLN, OSCAR, PSMC1, ALG13, NEDD4, ZNF664-FAM101A, PINK1,
SPIRE1, RIN3, TTC7B, FGF2, RIN1, MATCAP2, UAP1, ATL3, AREL1, ZNF281, SH2D5, RGMB-AS1, COPS8, NBPF8, NCEH1, MAVS, EVA1B, NBPF11, PLIN3, ROBO3, GTF2H1, BMAL2, WNK4, CYB5R2, TLN1,
CHST7, NUDT6, HTR2B, ABL1, NBPF15, SCNN1D, SRGAP1, ELOVL1, ZNHIT6, PAPPA, CHM, PTPN21, CTDNEP1, GGA3, SEPTIN2, LOC100506257, CDH4, GINS4, MOK, SUMO3, ZNF449, NBPF10, RGMB, FMNL3, NOSIP,
LRRFIP1, ANO7, TRMT61A, IFT54, KXD1, FLNA, MAP3K20, TRIM6, THAP7, WBP11, MAPKAP1, RBMS1, NIN, HCG18, SOCS5, LDAF1, RTEL1-TNFRSF6B, MAMSTR, PPM1F, REXO1, PTPN12, VCL, ZNF839, HOMER3, FOSL1,
FHL1, CLMP, HSP90AA4P, HEATR6, TMEM158, DAGLB, COG1, POU2F2, SLC38A12, MYBL1, SNX9, FAABTP, ACSL4, MRPS24, LOC100286925, ZNF621, CDCA4, CRKL, SMS, CA5B, SBNO2, SLC5A3, CDC27, XKR8, NOTCH2NLA,
CDK11B, SNHG32, ZC3H12C, NYAP1, AXL, URGCP-MRPS24, FJX1, TFE3, DDX50, NT5E, TNFRSF6B, ASAP1, DOCK4, ACP7, SERPINE1, MIER2, JUN, LOC100128416, PUDP, CENPI, SLC25A6, ZC3H14, STEAP3, METTL27, METRNL,
PLCXD1, TIPE1, PRKCE, PRKAG2, WFDC21P, NSFL1C, TWSG1, C3orf18, WNT3, CDK11A, PDE4DIP, FAM3A, BOK, ADORA2B, MYO10, HYCC1, SNAP29, EFHD2, GNA15, KLF2, PEAR1, NAGS, FRMD6, METTL9, KCTD2,
CAVIN1, EHD1, TRIM6-TRIM34, KPNB1, RIOX1, THBS2, FCMR, PTPRM, NAV3, PPP2R3B, ADAMTS6, ALS2, CUL7, IFI27L2, RABGEF1, CA5BP1, TRIM41, NAA10, LRIG1, SIRT1, ARHGEF18, RRP1, ATP8B3, ASMTL-AS1, LOC100507437,
ELF4, FLJ42351, INAFM2, PPP1R18, CPTP, KRR1, CFAP418, ANKRD50, ZNF414, KIF13A, ACTN1, MAP1S, PRELID3A, ZNF185, SMURF2, WASHC2A, TUBG1, KIF9-AS1, STK40, DUSP7, KLHDC1, NMT1, CFAP57, ERMARD, ZMYM1,
SHC1, ATP5PD, TANC2, LOC100130027, GTPBP6, PTPRF, MAP7D3, TYSND1, ANKRD33B, KLF16, GPAT2, PLAU, AFAP1, ERFE, CCN1, PTP4A2, KLF7, ZNF517, UTP25, C10orf55, GEMIN2P2, ASXL1, MTCL1, KIF18B, NACC1,
RAP2C, NUMB, RND3, TEX28, FAM53A, DDR2, AZIN2, ZDHHC18, EHD4, SPHK1, CEP250, FUT8, L3HYPDH, CUL4B, ATF7IP, EPAS1, FMNL2, MYO9B, PBX3, NUAK2, DNAJB6, MTSS1, RSPH9, MRPS7, SLC25A43,
BRF2, COTL1, HSPA13, PSMC3IP, TEN1, BZW1, PSMD9, ARHGEF2, SMOX, EIF5A2, CACNA1A, ANKMY1, ELK3, ZNF438, EFTUD2, SPOCD1, ING5, TECPR2, TBC1D25, TATDN2, KLC1, PTPN23, INE2, WASHC2C, BOP1,
GFPT2, BCL6B, SNPH, IER2, MRPL52, APBA3, AHNAK2, RTEL1, ZBTB38, SNHG16, HBEGF, PPARD, TRIM39-RPP21, GLIPR1, SERTAD2, TOMM7, C3, TBC1D5, COL6A1, WDHD1, BDNF, CELF5, CNTNAP1, SNX14, ANKRD28,
BOD1, MEIOC, DAPK3, TUBG2, MAP3K14, TMEM222, ZNF578, MACF1, STEAP1, COL6A2, CCDC85B, RAI14, SYNJ2, SAMD4A, SYNE3, STEEP1, CFAP20DC, RAB3B, EIF3G, IER3, MEX3B, EIF2AK4, FAM167A, H1-2, R3HDM2,
COPS6, ENTPD5, CDC42BPB, OXTR, RAD50, ODAD1, ANTXR2, DELE1, ERN1, GNA11, MAD1L1, NPAS2, NEMF, LAMC1, ZNF514, TRIP11, GRB2, GPATCH2L, CTBP1-DT, C1QTNF12, EMC3-AS1, SAXO2, ADAMTSL5, DBF4B, CPED1,
GMFB, TSSC4, ABL2, PRPF40B, WDFY2, NABP1, LARP6, SLC27A1, BTN2A1, SUMO2, NUDT13, SCAF4, HSP90AA1, CIT, ZNF32, PTPN2, PLEKHF1, ERMAP, SNF8, TEX2, RPL26L1, CASKIN2, DRC10, SRRM2-AS1, BCAR1,
TMUB2, DSE, TSPAN5, TMEM200B, AP5S1, LOC654342, ZEB1, CLBA1, KIFBP, NRDC, DOCK10, BDNF-AS, PAK1IP1, GID4, NIM1K, SNW1, ITGA10, COXFA4L3, DLGAP5, GLI4, LURAP1L, PWP1, FCF1, RRAS, RFX1,
APLN, TCEAL1, RGS20, TNIP1, PXN-AS1, FAM174C, CRISPLD2, AMN1, SEPTIN10, RASSF1, LOC407835, AP4M1, MAP3K7, TBL2, TMEM106A, PFN1, FBXW11, GTF2H5, TMEM42, SLC38A6, FGFR1, SASH1, TPM4, RCN3, MYL12A,
CANT1, TRMT5, MAPKBP1, MNAT1, RARS1, GADD45GIP1, PPIF, RELB, TMEM14C, CTSB, CAPG, TRIP12, TEDC1, ETS1, MAP4K4, RUSC2, PRKDC

Low expression (640):
FLOT2, PGK1, BOLA2, GTSE1-DT, ABCC11, GFM2, HLCS, TTYH1, SMDT1, LNX2, MAPK3, TRAF4, OGA, ARHGAP9, SNORA26, YPEL3, EPCIP-AS1, TENT5C, PIGS, CUL9, DHRS13, RNF168, LINC00324, CD101, GET1,
FBXO45, TBC1D3, FOXO4, BOLA2B, MIR570, PUS10, SLX1A, SNORA20, COX7B, CERT1, N4BP2L1, NFATC3, DNAJB11, CCDC125, KLHL10, MPZL3, MT-TQ, HADHA, MAP3K1, ZSCAN16, PPP1R2, LIMK2, UBE2I, CIMAP2, UBA5,
GPLD1, SDHAP2, SMC1B, CYP3A7, CISH, MCCC2, NF1, GALR2, ATG4C, LDLRAD1, ACTR3C, HSD11B2, MT-ATP6, MT-ATP8, CCDC186, RSPH1, ABCB7, MRPL21, SLX1A-SULT1A3, LOC642236, CDK18, MAGT1, MUC4, ZNF552, ZNF385C,
FGD4, NT5C1B, CYB561D1, SLC25A17, GMFG, PPP1R12B, GOSR1, HDIP1, MUC20, LPCAT3, MIP, UQCR10, VMP1, MIR3682, SPATA6L, ATP7A, MSRB1, TEFM, MT-TD, AACS, GID8, XPNPEP1, STXBP5L, SLC60A1, ZMYM3,
LCMT1, IST1, SNRNP25, HDAC8, SCARNA9, ATRX, SULT1A2, EIF2AK3, H2BC8, STIM2, MIR570HG, TBCCD1, SLC10A7, EIF2B5, SNORA75, WASHC1, EEFSEC, COMMD2, LOC728613, RN7SK, CLUHP3, ZNF518A, LYSMD4, TMEM266, CLSTN3,
SLC37A1, GEMIN8P4, ATP6V1A, MCCC1, FAM114A2, LOC100507577, BRWD3, SLC51A, MIR9-3HG, CAMKMT, LOC283788, FBXL20, NAPSA, NOMO1, SNORA59A, SNORD103B, GPI, LCA5L, TMC6, SLC23A1, EDRF1, DRC1, SLC11A1, YIPF6, FABP3,
PAPOLG, PPP1R2B, PIGN, ACSM3, RPPH1, PGAP6, PHKB, EFCAB12, BAIAP3, RHOT1, CTRL, TAF1, ZNF41, RASL11B, SDF2, DBR1, SIAH2, CDCP2, MCEE, BDH2, CREG1, NNT-AS1, ABLIM1, SEC22A, BBLN,
ELF1, AP1B1, NME9, GIN1, PKNOX1, SLC16A8, PDE8B, SMG1P2, PAXBP1-AS1, LOC645405, SULT1A3, MYBPC2, FAM47E, BRWD1, GNG7, MRPS34, VMA12, PDXDC1, PKD1L3, RLIM, DENND6B, NUFIP2, C10orf95, STX17-AS1, GPT2,
NAIP, NONO, CORIN, IFT20, TAF9B, SELENOI, RNF138, TMOD4, RNF208, C22orf39, TM9SF2, N4BP1, HNRNPA1L2, ST20-MTHFS, REEP1, PTGS1, C1orf54, C10orf95-AS1, AMER1, SPDYA, TPSG1, MX2, KLHL9, ALDH5A1, CHN2,
ECHS1, LOC113230, SPARCL1, ABCC6, ITPKC, MIER3, SLC25A25, SMARCA4, WDR25, ARR3, HIRA, LRRC61, TMT1A, TMEM186, MT-TM, RIMOC1, DNAJC3-DT, MIR4271, NEK8, VAMP5, MTX1, CYP3A5, AMY2B, ZFYVE27, CHKA,
CHADL, SFT2D3, SFXN2, LOC100507258, MED4, EFNA4, WDR53, ARHGAP26, PLXNB1, CNDP2, NNT, SPIN4, NUP210, RMRP, TMEM97, MIR1307, CACNB3, SARAF, HMCES, SEC24B-AS1, TRAPPC9, GNPTG, ATP6V1E1, MED12, TEX19,
SULT1A1, TMEM165, VWA8, MFSD6, GPBP1, SERPINF2, FBXW7, GPR75, SKIC8, PDZD7, MIR2110, ERAL1, ACRBP, ERP44, NARF-IT1, ANXA9, DYRK1A, ABCA12, SUZ12, SIAH1, FUT1, TMEM238, KCNIP4, EGLN3, SNORD58A,
DHCR24, ODAD4, DGCR8, COQ9, HSPA6, CWF19L1, DCAF12, PDZD11, PTPN7, MIR1244-2, ZSWIM3, OAS1, NUBP2, SHOC2, PICK1, KALRN, ATOSA, GMDS, MT-TI, SNORA66, ALDH18A1, TASP1, GTPBP8, DCAF13P3, SDHAP3,
GDAP2, PANK1, PDCD10, SNORD4B, EXOC6, ZMYND15, NAPA-AS1, TAF11, UQCC4, LOC554206, MGST2, CASTOR3P, ERI2, PJA1, EMID1, CBX8, FANK1, CBR4, PRRG2, EPB41, TGDS, MIR4695, ZDHHC6, MTHFS, KGD4,
HAUS5, MLYCD, PPARA, ELL3, UPRT, HADHB, PTOV1-AS1, ADD3-AS1, PRR14L, POLR3K, ZNF620, SORBS1, HDHD2, HOOK2, PEX13, TUBB1, MGC16142, SSH2, RAB3A, MPHOSPH8, FAM117B, ZBED3-AS1, SDHAF1, PLEKHG1, SPECC1,
LILRB3, ROGDI, PBDC1, ADD3, ETV2, M1AP, DBT, SMA4, ALG1L2, SRPRB, ABHD12, NDUFB5, ITGB1BP2, PDK1, PPHLN1, PIGQ, TTC39A, PRORSD1P, CITED1, SNORD42A, MIR4720, RASGRP1, BNIPL, GHITM, SLC41A3,
BCAT2, CSTF1, RCC2, CIAO3, CALM3, MT-TS1, SMCO4, RBBP8, LINC01278, TNKS2-DT, SNX4, NF2, SNX12, FAIM, GALNT1, TBC1D9B, MIR4639, FAM234A, CASP7, ING1, TRAFD1, MPZ, AP1G1, RBP5, EFNA2,
FAHD1, MYLIP, KAZALD1, MANBA, MORC2-AS1, SIDT1, DEPDC1B, GABARAPL2, GPHRA, DNAJC28, FRRS1, MT-TR, THSD1P1, PSMB10, UCP3, OGT, UCHL3, USP50, PRDX2, MTUS1, CCZ1B, MRPL35, H2BC7, NSUN6, INTS5,
FGD3, MINDY1, PDK3, PLEKHM3, PXMP2, ACO2, GDPD5, ETFA, ABHD13, CNFN, MTAP, SLC18A2, ZNF503, MIR4723, DHRS1, PSME4, FBXL15, TBX10, VASH2, SPAG8, TSPAN31, TP73, SUCLA2, KIAA0040, ZNF33A,
CPEB3, SATL1, ZNF619, TAPT1, LOC100507564, GTPBP1, UROS, CDC23, PPP3R1, NHLRC3, LPAR5, SUZ12P1, CRELD1, COL2A1, LIG4, CELSR2, OTX1, PARL, MSI2, RFXAP, NPIPB4, SAMM50, NECAP1, LOC143188, C18orf32,
SELENBP1, SNORD59A, FYTTD1, LOC284600, IFI30, KLHL8, SLC12A8, TMEM139, IREB2, ATP6V1B2, RHOT2, ABHD3, GINS2, NPR2, STX17, MIR4701, ZNG1A, KLHL13, LCT, PELI2, LOC100506472, TTC3, CEPT1, ABCG5, SLCO3A1,
DOK4, SIKE1, CELF3, USP37, VANGL2, VAMP8, IGBP1, RASSF2, ZNF207, NEDD9, NMD3, LOC100653061, NPIPA2, CYB5A, ALDOA, DNAH2, PUS3, RHBDD3, L3MBTL2, BLMH, SEL1L3, ERMP1, ARVCF, TLE3, ALDOC,
IRX5, SNORD33, STAU2, C11ORF48, PAXBP1, COX6B1, DLEU1, NXPH4, PPP2R2D, FZD5, CIDEB, ARL15, SLC66A2, FLVCR1-DT, BLCAP, GPR179, ADGRF3, LOC100287290, FAM162A, DYM, JPT2, DNAH7, ACVR2A, DCAF11, ALG5,
HMGCR, GPAM, ITFG1, APOOL, PHKA2-AS1, RHBDL2, INKA2, ATP5F1A, FAM117A, JMJD8, TMEM167A, COX15, NR1H3, XKR9, LGALS4, SBF1, ZNF765, SNORD10, EIF4E2, PRO0611, PELI1, PCCB, MT-TA, FAM53B, MATCAP1,
NAAA, NUDT21, MIR210HG, ARK2N, MIR1306, HIF1AN, ZRANB1, TMEM216, AP1G2, RTN4R, EID2, AUTS2, ALDH3A2, SAPCD2, ESCO2, SNORA31, ZMYM2, INO80C, SIRAL2, MRPL40, LAS1L, ZNF780A, ANKRD49, CNNM3-DT, SUPT6H,
LOC100506083, MCM6, SYNJ1, FHDC1, TSGA10, MYO5B, MIR4680, WAPL, LYPLA2, BCL2L13, DCUN1D1, CIAPIN1, ABRAXAS2, USP10, LGALS9
